Relations of Homo sapiens MCRS1 in curated interaction databases, through Pathway Commons

MCRS1 interacts with ACTL6A (IntAct/BioGRID/HPRD) [PMID 16230350, 17721549]; ACTR5 (IntAct/BioGRID/HPRD) [PMID 16230350, 17721549, 26496610]; ACTR8 (IntAct/BioGRID/HPRD) [PMID 16230350, 17721549, 24981860]; AGGF1 (IntAct/BioGRID) [PMID 32296183]; AR (BioGRID) [PMID 33640491]; ARK2N (IntAct/BioGRID) [PMID 32296183]; ASH2L (BioGRID) [PMID 24981860]; ATN1 (BioGRID) [PMID 24981860]; AXIN2 (IntAct/BioGRID) [PMID 32296183]; BACH2 (IntAct/BioGRID) [PMID 32296183]; BAP1 (BioGRID) [PMID 26300492, 32509391]; BEND3 (IntAct/BioGRID) [PMID 32296183]; BHLHA9 (IntAct/BioGRID) [PMID 32296183]; BHLHE40 (IntAct/BioGRID) [PMID 32296183]; BLM (BioGRID) [PMID 15829507]; BRCA1 (BioGRID) [PMID 25184681]; BRD2 (BioGRID) [PMID 31753913]; BRD3 (BioGRID) [PMID 31753913]; BRD8 (IntAct/BioGRID) [PMID 32296183]; BRMS1 (IntAct/BioGRID) [PMID 32296183]; BRMS1L (IntAct/BioGRID) [PMID 32296183]; BRPF3 (BioGRID) [PMID 31753913]; C2CD6 (IntAct/BioGRID) [PMID 32296183]; C7orf57 (BioGRID) [PMID 32296183]; C8orf34 (BioGRID) [PMID 32296183].
MCRS1 interacts with CARD9 (IntAct/BioGRID) [PMID 32296183]; CAVIN2 (IntAct/BioGRID) [PMID 32296183]; CBY2 (IntAct/BioGRID) [PMID 32296183]; CCDC13 (IntAct/BioGRID) [PMID 32296183]; CCDC136 (BioGRID) [PMID 32296183]; CCDC6 (BioGRID) [PMID 16186106]; CCDC85B (IntAct/BioGRID/HPRD) [PMID 16189514, 17014843]; CCHCR1 (IntAct/BioGRID) [PMID 32296183]; CCNH (IntAct/BioGRID) [PMID 32296183]; CD6 (BioGRID) [PMID 33961781]; CDCA7L (IntAct/BioGRID) [PMID 32296183]; CDH5 (IntAct/BioGRID) [PMID 28514442, 33961781]; CENPX (BioGRID) [PMID 15719173]; CEP44 (IntAct/BioGRID/HPRD) [PMID 16189514, 32296183]; CEP70 (IntAct/BioGRID) [PMID 32296183]; CFTR (IntAct) [PMID 36012204]; CHD4 (BioGRID) [PMID 16186106]; CNTROB (IntAct/BioGRID) [PMID 32296183]; COIL (IntAct/BioGRID) [PMID 32296183]; COPS7A (IntAct/BioGRID) [PMID 26496610]; CREB3L3 (IntAct/BioGRID) [PMID 32296183]; CRYAA (BioGRID) [PMID 24453475]; CSNK2A1 (IntAct) [PMID 17353931]; CSNK2B (IntAct/BioGRID) [PMID 17353931]; CSRNP1 (IntAct/BioGRID) [PMID 32296183, 33961781].
MCRS1 interacts with CXCR4 (BioGRID) [PMID 33961781]; CXXC1 (BioGRID) [PMID 24981860]; CYSRT1 (IntAct/BioGRID) [PMID 32296183]; CYTIP (IntAct/BioGRID) [PMID 32296183]; DAXX (BIND/IntAct/BioGRID/HPRD) [PMID 11948183, 22609355, 32296183]; DPY30 (BioGRID) [PMID 24981860]; DRAP1 (IntAct/BioGRID) [PMID 32296183]; DSCR9 (IntAct) [PMID 35914814]; DVL2 (IntAct/BioGRID/HPRD) [PMID 16189514]; DYNC1I1 (BioGRID) [PMID 27263857]; EGR2 (BioGRID) [PMID 32296183]; EIF6 (IntAct) [PMID 17353931]; ELF1 (IntAct/BioGRID) [PMID 35140242]; ELF2 (IntAct/BioGRID) [PMID 35140242]; ELF4 (IntAct/BioGRID) [PMID 35140242]; ELK3 (IntAct/BioGRID) [PMID 35140242]; ERF (IntAct/BioGRID) [PMID 32296183]; ESR1 (IntAct/BioGRID) [PMID 31527615]; ESR2 (BioGRID) [PMID 29509190]; EVI5 (IntAct/BioGRID) [PMID 32296183]; FAM9A (IntAct/BioGRID) [PMID 32296183]; FBL (BioGRID) [PMID 9654073]; FGFR3 (IntAct) [PMID 32814053]; FNDC8 (IntAct/BioGRID) [PMID 32296183]; FOXK2 (IntAct/BioGRID) [PMID 25609649].
MCRS1 interacts with FSD2 (IntAct/BioGRID) [PMID 32296183]; FXR1 (IntAct/BioGRID) [PMID 21653829, 32296183]; FXR2 (IntAct/BioGRID/HPRD) [PMID 16189514, 32296183]; GAS7 (IntAct/BioGRID) [PMID 32296183]; GCC1 (IntAct/BioGRID) [PMID 19060904, 31515488]; GEM (IntAct/BioGRID) [PMID 32296183]; GFAP (IntAct) [PMID 32814053]; GIGYF1 (IntAct/BioGRID) [PMID 32296183]; GOLGA2 (IntAct/BioGRID) [PMID 32296183]; GPBP1 (IntAct/BioGRID) [PMID 19060904, 32296183]; GPBP1L1 (IntAct/BioGRID) [PMID 28514442, 33961781]; GPR156 (IntAct/BioGRID) [PMID 28514442, 33961781]; GPR182 (BioGRID) [PMID 33961781]; GSN (IntAct) [PMID 32814053]; GTF2I (BioGRID) [PMID 24981860]; H1-5 (IntAct/BioGRID) [PMID 30021884]; H2BC9 (IntAct/BioGRID) [PMID 30021884]; H4C1 (BioGRID) [PMID 30804502]; H4C11 (BioGRID) [PMID 30804502]; H4C12 (BioGRID) [PMID 30804502]; H4C13 (BioGRID) [PMID 30804502]; H4C14 (BioGRID) [PMID 30804502]; H4C15 (BioGRID) [PMID 30804502]; H4C16 (BioGRID) [PMID 30804502]; H4C2 (BioGRID) [PMID 30804502].
MCRS1 interacts with H4C3 (BioGRID) [PMID 30804502]; H4C4 (BioGRID) [PMID 30804502]; H4C5 (BioGRID) [PMID 30804502]; H4C6 (BioGRID) [PMID 30804502]; H4C8 (BioGRID) [PMID 30804502]; H4C9 (BioGRID) [PMID 30804502]; HCFC1 (BioGRID) [PMID 24981860]; HCFC2 (BioGRID) [PMID 24981860]; HMBOX1 (IntAct/BioGRID) [PMID 32296183]; HNF4A (IntAct/BioGRID) [PMID 35140242]; HOOK2 (IntAct/BioGRID) [PMID 32296183]; HRAS (IntAct) [PMID 32814053]; HTT (IntAct) [PMID 32814053]; IKZF1 (IntAct/BioGRID) [PMID 25416956, 28514442, 32296183, 33961781]; IKZF3 (IntAct/BioGRID) [PMID 32296183]; IKZF4 (IntAct/BioGRID) [PMID 32296183]; INO80 (IntAct/BioGRID) [PMID 16230350, 17721549, 21303910, 24981860, 33961781]; INO80B (IntAct/BioGRID/HPRD) [PMID 16230350, 17721549]; INO80C (IntAct/BioGRID/HPRD) [PMID 16230350, 17721549, 33961781]; INO80D (IntAct/BioGRID/HPRD) [PMID 16230350, 17721549, 24981860]; INO80E (IntAct/BioGRID/HPRD) [PMID 16230350, 17721549, 18922472, 21303910, 24981860, 32296183 and 1 more]; INSYN1 (IntAct/BioGRID) [PMID 32296183, 33961781]; INTU (IntAct/BioGRID) [PMID 28514442]; ITSN2 (IntAct) [PMID 17353931]; JAKMIP1 (IntAct/BioGRID) [PMID 32296183].
MCRS1 interacts with KANK2 (IntAct/BioGRID) [PMID 32296183]; KANSL1 (IntAct/BioGRID) [PMID 24981860, 28514442, 33961781]; KANSL2 (BIND/BioGRID) [PMID 15604093, 24981860]; KANSL3 (BioGRID) [PMID 24981860, 33961781]; KAT14 (BioGRID) [PMID 24981860]; KAT7 (IntAct/BioGRID) [PMID 32296183]; KAT8 (BioGRID) [PMID 20479123, 24981860]; KDM1A (IntAct/BioGRID) [PMID 23455924]; KDM6A (BioGRID) [PMID 24981860]; KIAA1958 (IntAct/BioGRID) [PMID 25416956]; KMT2A (BioGRID) [PMID 24981860]; KMT2B (BioGRID) [PMID 24981860]; KRT35 (IntAct/BioGRID) [PMID 32296183]; KRTAP10-7 (IntAct/BioGRID) [PMID 32296183]; KRTAP2-3 (BioGRID) [PMID 32296183]; KRTAP2-4 (IntAct/BioGRID) [PMID 32296183]; KXD1 (IntAct/BioGRID/HPRD) [PMID 16189514, 32296183]; LIG4 (BioGRID) [PMID 22990118]; LSM6 (BIND/IntAct/BioGRID/HPRD) [PMID 15231747]; LZTS1 (IntAct/BioGRID) [PMID 32296183]; MAGEA11 (IntAct/BioGRID/HPRD) [PMID 16189514]; MAGEA6 (IntAct/BioGRID) [PMID 32296183]; MAP3K5 (IntAct/BioGRID) [PMID 22609355]; MAPK9 (IntAct/BioGRID) [PMID 32296183]; MBIP (BioGRID) [PMID 24981860].
MCRS1 interacts with MCC (BioGRID) [PMID 33961781]; MED4 (IntAct/BioGRID/HPRD) [PMID 16189514, 32296183]; MEN1 (BioGRID) [PMID 24981860]; MEOX1 (IntAct/BioGRID) [PMID 32296183]; MFAP1 (IntAct/BioGRID) [PMID 32296183]; MIER2 (IntAct/BioGRID) [PMID 32296183]; MIER3 (IntAct/BioGRID) [PMID 32296183]; MRPS15 (IntAct/BioGRID) [PMID 28514442, 33961781]; MRTFB (HPRD) [PMID 14565952]; MYC (IntAct/BioGRID) [PMID 35140242]; MYOCD (HPRD) [PMID 14970199]; NAA10 (IntAct/BioGRID) [PMID 32296183]; NAB2 (IntAct/BioGRID) [PMID 32296183]; NECAB1 (IntAct/BioGRID) [PMID 28514442, 33961781]; NFATC2 (BioGRID) [PMID 27637333]; NFIX (IntAct/BioGRID) [PMID 35140242]; NFRKB (IntAct/BioGRID/HPRD) [PMID 16230350, 17721549, 24981860]; NKAPD1 (IntAct/BioGRID) [PMID 32296183]; NOP2 (BioGRID/HPRD) [PMID 9654073]; NPHS1 (BioGRID) [PMID 33961781]; NPM1 (BioGRID) [PMID 32296183]; NR3C1 (BioGRID) [PMID 31182584]; OGT (IntAct/BioGRID) [PMID 27705803]; OSBPL3 (IntAct/BioGRID) [PMID 32296183]; PBK (IntAct/BioGRID) [PMID 32296183].
MCRS1 interacts with PBX2 (BIND/IntAct/HPRD) [PMID 14667819]; PCM1 (IntAct/BioGRID) [PMID 16186106, 26638075, 32296183]; PHC2 (IntAct/BioGRID/HPRD) [PMID 16189514]; PHF20 (IntAct/BioGRID) [PMID 24981860, 28514442, 33961781]; PHF20L1 (BioGRID) [PMID 24981860, 33961781]; PIBF1 (BioGRID) [PMID 32296183]; PINX1 (BioGRID/HPRD) [PMID 15044100]; PIP5K1B (IntAct) [PMID 17353931]; PKNOX2 (IntAct/BioGRID) [PMID 32296183]; PLEKHG2 (BioGRID) [PMID 33961781]; PML (BioGRID) [PMID 32296183]; PNMA2 (BioGRID) [PMID 33961781]; PPP1R13B (IntAct/BioGRID) [PMID 32296183]; PRKAR1A (IntAct/BioGRID) [PMID 17353931]; PRMT5 (IntAct/BioGRID) [PMID 23455924]; PSTPIP1 (IntAct/BioGRID) [PMID 32296183]; PTEN (BioGRID) [PMID 15659546]; RABEP1 (IntAct/BioGRID) [PMID 32296183]; RALYL (IntAct/BioGRID) [PMID 16189514]; RAMP2 (HPRD) [PMID 16230350]; RARA (IntAct/BioGRID) [PMID 32296183]; RBBP5 (BioGRID) [PMID 24981860]; RERE (BioGRID) [PMID 24981860]; RET (BioGRID) [PMID 16186106, 26638075, 32296183]; RETREG3 (IntAct/BioGRID) [PMID 32296183].
MCRS1 interacts with RIPPLY3 (IntAct/BioGRID) [PMID 32296183, 35914814]; RNF139 (HPRD) [PMID 16189514]; RNF213 (IntAct) [PMID 17353931]; RPL37A (BioGRID) [PMID 24981860]; RTN2 (IntAct/BioGRID) [PMID 26186194, 28514442, 33961781]; RUVBL1 (IntAct/BioGRID/HPRD) [PMID 16230350, 17721549, 28514442, 33961781]; RUVBL2 (IntAct/BioGRID/HPRD) [PMID 16230350, 17721549, 28514442, 33961781]; SASH1 (BioGRID) [PMID 30480076]; SETD1A (BioGRID) [PMID 24981860]; SETD1B (BioGRID) [PMID 24981860]; SH2B2 (IntAct/BioGRID) [PMID 32296183]; SHANK3 (IntAct/BioGRID) [PMID 21653829]; SNAPC5 (IntAct/BioGRID) [PMID 32296183]; SP4 (IntAct/BioGRID) [PMID 32296183]; SRF (HPRD) [PMID 12397177]; SRRM4 (IntAct/BioGRID) [PMID 32296183]; SSMEM1 (IntAct/BioGRID) [PMID 32296183]; SUMO1 (HPRD) [PMID 16098147]; SUV39H1 (IntAct/BioGRID) [PMID 23455924]; TADA2B (IntAct/BioGRID) [PMID 32296183]; TADA3 (BioGRID) [PMID 24981860]; TBC1D1 (IntAct/BioGRID) [PMID 32296183]; TERT (BioGRID/HPRD) [PMID 15044100]; TFAP4 (IntAct/BioGRID) [PMID 32296183]; TFPT (IntAct/BioGRID) [PMID 16230350, 17721549, 24981860, 33961781].
MCRS1 interacts with TLE5 (IntAct/BioGRID) [PMID 32296183]; TNFRSF1A (IntAct/BioGRID) [PMID 28514442, 33961781]; TNIP1 (IntAct/BioGRID) [PMID 32296183]; TNNI1 (IntAct/BioGRID) [PMID 32296183]; TP63 (IntAct/BioGRID) [PMID 32296183]; TRIM37 (IntAct/BioGRID/HPRD) [PMID 16189514, 25416956]; TRIM41 (IntAct/BioGRID) [PMID 32296183]; TRIM44 (IntAct/BioGRID) [PMID 28514442, 33961781]; TROAP (HPRD) [PMID 16230350]; TSPYL2 (IntAct/BioGRID) [PMID 32296183]; TTBK2 (BioGRID) [PMID 27263857]; TTN (IntAct) [PMID 17353931]; TULP3 (IntAct/BioGRID) [PMID 28514442, 33187986, 33961781]; UBE2I (HPRD) [PMID 16098147]; UBR4 (IntAct/BioGRID) [PMID 17353931]; UBR5 (IntAct/BioGRID) [PMID 17353931, 23069210]; UBTF (BioGRID) [PMID 16186106]; UCHL5 (IntAct/BioGRID) [PMID 17721549, 18922472, 24981860, 26186194, 28514442, 33961781]; UPF3B (BIND/IntAct/BioGRID/HPRD) [PMID 15231747]; USHBP1 (IntAct/BioGRID) [PMID 25416956, 32296183]; WASHC3 (IntAct/BioGRID/HPRD) [PMID 16189514, 19060904, 25416956, 31515488, 32296183]; WBP11 (IntAct/BioGRID/HPRD) [PMID 16189514, 32296183]; WDR5 (IntAct/BioGRID) [PMID 15960975, 24981860, 27705803]; XIAP (IntAct/BioGRID) [PMID 32296183]; XPO1 (BioGRID) [PMID 26673895].
MCRS1 interacts with YEATS2 (BioGRID) [PMID 24981860]; YY1 (IntAct/BioGRID) [PMID 17721549, 24981860, 27705803, 35140242]; ZBTB22 (IntAct/BioGRID) [PMID 25416956, 32296183]; ZCCHC10 (IntAct/BioGRID) [PMID 32296183, 33961781]; ZCCHC12 (IntAct/BioGRID) [PMID 32296183]; ZNF23 (IntAct/BioGRID) [PMID 32296183]; ZNF608 (BioGRID) [PMID 24981860]; ZNF609 (BioGRID) [PMID 24981860]; ZNF639 (IntAct/BioGRID) [PMID 32296183]; ZNF8 (IntAct/BioGRID) [PMID 32296183]; ZRANB1 (IntAct/BioGRID) [PMID 32296183]; ZZZ3 (BioGRID) [PMID 24981860].
MCRS1 is in a complex with ACTL6A (IntAct/CORUM) [PMID 14681455, 16230350, 20971067, 21303910, 23979016, 24792115 and 5 more]; ACTR5 (IntAct/CORUM) [PMID 14681455, 16230350, 20971067, 21303910, 23979016, 24792115 and 5 more]; ACTR8 (IntAct/CORUM) [PMID 14681455, 16230350, 20971067, 21303910, 23979016, 24792115 and 5 more]; ASH2L (CORUM) [PMID 15960975]; C17orf49 (CORUM) [PMID 15960975]; CCDC85B (CORUM) [PMID 17014843]; CHD8 (CORUM) [PMID 15960975]; E2F6 (CORUM) [PMID 15960975]; HCFC1 (IntAct/CORUM) [PMID 14681455, 15960975, 20018852, 24244196, 24788516, 25971333]; HSPA4 (CORUM) [PMID 15960975]; INO80 (IntAct/CORUM) [PMID 14681455, 16230350, 20971067, 21303910, 23979016, 24792115 and 5 more]; INO80B (IntAct/CORUM) [PMID 14681455, 16230350, 20971067, 21303910, 23979016, 24792115 and 5 more]; INO80C (IntAct/CORUM) [PMID 14681455, 15960975, 16230350, 20971067, 21303910, 23979016 and 6 more]; INO80D (IntAct/CORUM) [PMID 14681455, 16230350, 20971067, 21303910, 23979016, 24792115 and 5 more]; INO80E (IntAct/CORUM) [PMID 14681455, 16230350, 20971067, 21303910, 23979016, 24792115 and 5 more]; KANSL1 (IntAct/CORUM) [PMID 14681455, 15960975, 20018852, 24244196, 24788516, 25971333]; KANSL2 (IntAct/CORUM) [PMID 14681455, 20018852, 24244196, 24788516, 25971333]; KANSL3 (IntAct/CORUM) [PMID 14681455, 20018852, 24244196, 24788516, 25971333]; KAT8 (IntAct/CORUM) [PMID 14681455, 15960975, 20018852, 24244196, 24788516, 25971333]; KMT2A (CORUM) [PMID 15960975]; LAS1L (CORUM) [PMID 15960975]; MGAM (CORUM) [PMID 15960975]; NFRKB (IntAct/CORUM) [PMID 14681455, 16230350, 20971067, 21303910, 23979016, 24792115 and 5 more]; OGT (IntAct/CORUM) [PMID 14681455, 20018852, 24244196, 24788516, 25971333]; PELP1 (CORUM) [PMID 15960975].
MCRS1 is in a complex with PHF20 (IntAct/CORUM) [PMID 14681455, 15960975, 20018852, 24244196, 24788516, 25971333]; PRPF31 (CORUM) [PMID 15960975]; RBBP5 (CORUM) [PMID 15960975]; RINT1 (CORUM) [PMID 27530925]; RNF2 (CORUM) [PMID 15960975]; RUVBL1 (IntAct/CORUM) [PMID 14681455, 15960975, 16230350, 20971067, 21303910, 23979016 and 6 more]; RUVBL2 (IntAct/CORUM) [PMID 14681455, 16230350, 20971067, 21303910, 23979016, 24792115 and 5 more]; SENP3 (CORUM) [PMID 15960975]; TAF1 (CORUM) [PMID 15960975]; TAF4 (CORUM) [PMID 15960975]; TAF6 (CORUM) [PMID 15960975]; TAF7 (CORUM) [PMID 15960975]; TAF9 (CORUM) [PMID 15960975]; TCF3 (CORUM) [PMID 16230350]; TEX10 (CORUM) [PMID 15960975]; TFPT (IntAct) [PMID 14681455, 20971067, 21303910, 23979016, 24792115, 25016522 and 4 more]; UCHL5 (IntAct) [PMID 14681455, 20971067, 21303910, 23979016, 24792115, 25016522 and 4 more]; WDR5 (IntAct/CORUM) [PMID 14681455, 15960975, 20018852, 24244196, 24788516, 25971333]; YY1 (IntAct) [PMID 14681455, 20971067, 21303910, 23979016, 24792115, 25016522 and 4 more].